# autosomal dominant dystrophic epidermolysis bullosa

Organism: Homo sapiens
Source: Rat Genome Database disease ontology annotations
Evidence codes: EXP inferred from experiment; IAGP association of genotype and phenotype; ISS sequence or structural similarity

An epidermolysis bullosa dystrophica that is characterized by recurrent blistering at the level of the lamina densa secondary to minor trauma, limited to the nails, hands, feet, knees, and elbows, and has material basis in autosomal dominant inheritance of mutation in the COL7A1 gene, which encodes a protein that assists assembly of type VII collagen.

Genes annotated directly (1):
- COL7A1 (collagen type VII alpha 1 chain): EXP from CTD; IAGP from OMIM; IAGP from ClinVar PMID:10232408; 18 more

Identifier: DOID:0080224
Synonyms: albopapuloid dominant dystrophic EB; Cockayne Touraine disease; DDEB; EBDCT; epidermolysis bullosa, Cockayne Touraine type; epidermolysis bullosa dystrophica, AD
Parent terms: is a autosomal dominant disease; is a epidermolysis bullosa dystrophica
Child terms with annotated genes: epidermolysis bullosa with congenital localized absence of skin and deformity of nails (1)
